ellagic acid
Homo sapiens, DSigDB

Evidence: text mining of abstracts

Genes named with it (121):
- PTK2B (protein tyrosine kinase 2 beta): PMID 21931821, 23977176, 24132831, 19195869, 22180358, 22137261
- ACE (angiotensin I converting enzyme): PMID 21779569, 24056722, 22332099, 21964876, 21859352, 20626254
- CBX8 (chromobox 8): PMID 21229643, 20172102, 20172102, 22152088, 23710216, 22076244
- BBS9 (Bardet-Biedl syndrome 9): PMID 23720351, 20883998, 22700790, 23415138, 23136716, 21280216
- ALB (albumin): PMID 24433074, 23936610, 23886889, 22730004, 22417553, 22417546
- CDT1 (chromatin licensing and DNA replication factor 1): PMID 23085022, 23085022, 23085022, 22583399, 22583399, 21142260
- HMOX1 (heme oxygenase 1): PMID 20060927, 22386815, 23546295, 23546295, 25017906, 24447094
- IL4 (interleukin 4): PMID 23221689, 22465960, 20565374, 20388139, 22836623, 24755955
- NSG1 (neuronal vesicle trafficking associated 1): PMID 24278101, 23843871, 21479363, 23717041, 19956188, 20028382
- CCL4L2 (C-C motif chemokine ligand 4 like 2): PMID 22648625, 20050970, 22857612, 21530968, 22183741
- CBL (Cbl proto-oncogene): PMID 21940512, 20617439, 22953907, 22493705, 21773583, 21314155
- AIFM1 (apoptosis inducing factor mitochondria associated 1): PMID 20854871, 20803121, 22431435, 23917396, 21501525
- SCD (stearoyl-CoA desaturase): PMID 22918967, 23499698, 23499698, 23513730, 23513730, 23530660
- AATF (apoptosis antagonizing transcription factor): PMID 20233015, 20050972, 24250617, 24991103, 24991103, 23553958
- DHFR (dihydrofolate reductase): PMID 19934007, 19934007, 19576748, 24551237, 24599349, 21907197
- MMP2 (matrix metallopeptidase 2): PMID 20007260, 20007260, 21573219, 23859000, 21799674, 24895526
- TAOK1 (TAO kinase 1): PMID 22289571, 22677088, 23603746, 21532339, 20347941, 23352443
- ERBB2 (erb-b2 receptor tyrosine kinase 2): PMID 20510328, 21792311, 22559865, 24816104, 20058253
- ATP8A2 (ATPase phospholipid transporting 8A2): PMID 22924519, 24447173, 21940512, 20335388, 24250453, 23145996
- ACKR5 (atypical chemokine receptor 5): PMID 22451385, 19951737, 22648625, 21130860, 22402367, 21663638
- ROS1 (ROS proto-oncogene 1, receptor tyrosine kinase): PMID 24027124, 23701548, 22995623, 24956972, 20507065, 23790880
- GSTK1 (glutathione S-transferase kappa 1): PMID 22112416, 20521884, 20034460, 23370448, 20514403, 24190493
- IL13 (interleukin 13): PMID 20388139, 22330086, 24755955, 23752494, 23701574
- AKR1B1 (aldo-keto reductase family 1 member B): PMID 21073951, 23674239, 21780100, 22826152, 19885845
- SLC25A20 (solute carrier family 25 member 20): PMID 24368324, 25020549, 21821919, 21821919, 21434871, 24498295
- SLC7A1 (solute carrier family 7 member 1): PMID 21922312, 21709010, 23701548, 19951737, 20136449, 22126611
- LCN1 (lipocalin 1): PMID 22908569, 22112416, 22745039, 22994544, 23167850, 24689282
- CSH1 (chorionic somatomammotropin hormone 1): PMID 23107721, 22222929, 24929439, 24218232, 24023672, 24770478
- ABCC10 (ATP binding cassette subfamily C member 10): PMID 21480283, 21366549, 21366549, 20581223, 22634581, 24653706
- CPT1A (carnitine palmitoyltransferase 1A): PMID 20617439, 22538930, 23583377, 25035991, 21471511
- MMP9 (matrix metallopeptidase 9): PMID 23803044, 20642847, 21799674, 24895526, 23070092, 22110198
- CYP2C8 (cytochrome P450 family 2 subfamily C member 8): PMID 22571764, 20153368, 20374973, 20374973, 20374973, 24630560
- APP (amyloid beta precursor protein): PMID 23977176, 22211686, 23468550, 23468550, 21969006, 22848767
- TNF (tumor necrosis factor): PMID 22451385, 21239502, 20642847, 21633184, 20388139, 24336779
- TYR (tyrosinase): PMID 20799703, 24115585, 22146709, 22146732, 22480759, 19345542
- CSN2 (casein beta): PMID 25028574, 21240841, 23552051, 23552051, 22716122, 25009104
- PHETA1 (PH domain containing endocytic trafficking adaptor 1): PMID 23107721, 23824959, 23303697, 24604727, 24770478, 23700916
- SLC26A1 (solute carrier family 26 member 1): PMID 23971029, 23546295, 22286819, 24587216, 23707664
- STAT3 (signal transducer and activator of transcription 3): PMID 24985096, 21193839, 24140585, 24090995, 23573126, 23573126
- MINDY3 (MINDY lysine 48 deubiquitinase 3): PMID 20645720, 20674354, 20486938, 20185318, 23430676, 23199061
- IL27 (interleukin 27): PMID 21369944, 21369944, 22402368, 23069941, 23069941, 23395625
- TLR4 (toll like receptor 4): PMID 23851253, 23851253, 23851253, 24758933, 21289251, 21289251
- POLD4 (DNA polymerase delta 4, accessory subunit): PMID 21405100, 20798528, 20546800, 20597478, 24833292, 22677088
- CDK1 (cyclin dependent kinase 1): PMID 23710216, 21229608, 22561682, 21299246, 21299246
- PAK3 (p21 (RAC1) activated kinase 3): PMID 19885850, 22170094, 23843871, 20797428, 21206969
- PRDX2 (peroxiredoxin 2): PMID 19863348, 22371737, 22583399, 22330086, 22100620, 23533502
- MAOB (monoamine oxidase B): PMID 20472400, 20472400, 23844695, 22197297, 22197297, 23553958
- TYRP1 (tyrosinase related protein 1): PMID 19827028, 24596619, 24281858, 23722564, 21672031, 21672031
- XDH (xanthine dehydrogenase): PMID 21709010, 22396752, 25002802, 22277734, 22277734, 20095789
- IL1B (interleukin 1 beta): PMID 20113347, 22138609, 20110593, 24266263, 22871551, 20332009
- SERPINB2 (serpin family B member 2): PMID 20061381, 20061381, 22463485, 22648625, 20160437, 23544048
- GPX1 (glutathione peroxidase 1): PMID 23710677, 22982350, 24757420, 24566691, 21383995, 22198607
- F9 (coagulation factor IX): PMID 21232185, 24471985, 20649909, 24336918, 20089298, 22463068
- PARP2 (poly(ADP-ribose) polymerase 2): PMID 21462927, 22507894, 21520490, 24239893, 23023566, 21982437
- F3 (coagulation factor III, tissue factor): PMID 22909048, 21204153, 21232185, 24471985, 22860586, 24987430
- CDK2 (cyclin dependent kinase 2): PMID 20803121, 23192708, 22431435, 21299246, 20232120, 23684930
- HSD11B1 (hydroxysteroid 11-beta dehydrogenase 1): PMID 22465220, 19762215, 19783251, 21452615, 21956956
- TLR2 (toll like receptor 2): PMID 20176036, 22402367, 22402367, 22857612, 21587103, 23766556
- COMT (catechol-O-methyltransferase): PMID 21810286, 21445620, 24382678, 20501861, 23206800
- ELF3 (E74 like ETS transcription factor 3): PMID 24127740, 23428654, 23251493, 21969006, 22137261, 23192708
- SIRT1 (sirtuin 1): PMID 22436213, 19934007, 20306310, 20626250, 24722566, 20085812
- MPO (myeloperoxidase): PMID 23456690, 23603381, 24491421, 23799234, 24327114, 20110622
- PCNA (proliferating cell nuclear antigen): PMID 20512478, 22044852, 24281858, 20803121, 22431435, 23194824
- OPTN (optineurin): PMID 22463485, 23774969, 23859000, 24044363, 21799674, 22648625
- EPHB2 (EPH receptor B2): PMID 23428654, 21094287, 22559865, 22441336, 23070092, 19195869
- LDHA (lactate dehydrogenase A): PMID 24571130, 23892189, 24361284, 25059399, 21286663, 23546295
- CASP8 (caspase 8): PMID 22170094, 21161819, 21698494, 24193916, 22453599
- HEBP1 (heme binding protein 1): PMID 20060927, 22386815, 22426019, 22538930, 25017906, 23894482
- EGFR (epidermal growth factor receptor): PMID 24410208, 22110198, 22300613, 23430676, 23199061, 20058253
- GINS1 (GINS complex subunit 1): PMID 21188630, 22067945, 22953907, 21810286, 22559865, 23537439
- MYC (MYC proto-oncogene, bHLH transcription factor): PMID 21756219, 19885850, 23111456, 23722564, 22245592
- BDNF-AS (BDNF antisense RNA): PMID 21221775, 23554028, 24405689, 23461850, 21372384
- MAPK3 (mitogen-activated protein kinase 3): PMID 22855262, 23866995, 23266283, 21856773, 23701595, 21461234
- AURKB (aurora kinase B): PMID 20493297, 21972104, 24191153, 20022347, 20022347, 21440100
- SOD1 (superoxide dismutase 1): PMID 21536494, 22083438, 23054073, 19951737, 20626250, 22386815
- NFKB2 (nuclear factor kappa B subunit 2): PMID 21520702, 22985630, 21410066, 23111456, 22572890, 19935077
- CYGB (cytoglobin): PMID 21115944, 20153368, 20374973, 21267547, 23971029, 20095789
- DECR1 (2,4-dienoyl-CoA reductase 1): PMID 24699912, 24322615, 20507065, 24630560, 23333619, 21697273
- ACHE (acetylcholinesterase (Yt blood group)): PMID 20233015, 24759070, 20854806, 21375533, 23422878, 24991103
- IL10 (interleukin 10): PMID 21144096, 23218986, 23533300, 21130860, 24266263, 24116222
- ESR1 (estrogen receptor 1): PMID 24170065, 22170094, 23065001, 23322423, 22300613
- PRRT2 (proline rich transmembrane protein 2): PMID 20540694, 21756219, 21480623, 22490701, 21501525, 21439945
- HIF1A (hypoxia inducible factor 1 subunit alpha): PMID 22739211, 22739211, 20514403, 20153296, 23684930
- BCL2 (BCL2 apoptosis regulator): PMID 21803307, 20514430, 21229643, 20353718, 21861726, 21822950
- PTGS1 (prostaglandin-endoperoxide synthase 1): PMID 20355148, 21728147, 21728147, 19948080, 20447827, 22264757
- MMP1 (matrix metallopeptidase 1): PMID 20587350, 22739086, 21480623, 23790863, 23790863, 21587103
- ICAM1 (intercellular adhesion molecule 1): PMID 22132804, 22899103, 22572890, 23537439, 21663638, 23395625
- ABCA1 (ATP binding cassette subfamily A member 1): PMID 21946130, 23070092, 24833292, 24225136, 24266263, 22677088
- RNASEH2A (ribonuclease H2 subunit A): PMID 21520702, 21633184, 21633184, 22985630, 23981004, 21658841
- NFKB1 (nuclear factor kappa B subunit 1): PMID 20026048, 20798528, 20398679, 20176036, 21698494, 20149835
- REXO1L1P (REXO1 like 1, pseudogene): PMID 23938205, 22484523, 19827028, 20534640, 19195869, 22286819
- ABCG2 (ATP binding cassette subfamily G member 2 (JR blood group)): PMID 22583399, 24092055, 24092055, 23586460, 23586460, 23586460
- ISYNA1 (inositol-3-phosphate synthase 1): PMID 21094287, 22289571, 20088846, 21986672, 23461850, 23415707
- HBB (hemoglobin subunit beta): PMID 21486001, 22078266, 22901562, 23041711, 24786688, 23887715
- RUNX2 (RUNX family transcription factor 2): PMID 22493705, 24615710, 24615710, 21877759, 24535991, 24535991
- PPARG (peroxisome proliferator activated receptor gamma): PMID 22316502, 21799674, 19783251, 23486084, 24103856, 24433871
- IDE (insulin degrading enzyme): PMID 22160170, 23473804, 23266283, 22180358, 22857612, 23537438
- CYP2B6 (cytochrome P450 family 2 subfamily B member 6): PMID 24630560, 22234049, 23971029, 21601008, 22357324, 24587216
- DIANPH: PMID 24577384, 24556741, 22417553, 21663638, 21699681, 21689714
- MTOR (mechanistic target of rapamycin kinase): PMID 24853714, 23642260, 21155604, 21480805, 22251245, 20877228
- INS (insulin): PMID 21144096, 22842959, 24535223, 20865534, 21383995, 22095927
- GLI2 (GLI family zinc finger 2): PMID 20642847, 20798528, 23851195, 23637768, 20692795, 23697506
- VEGFA (vascular endothelial growth factor A): PMID 23559849, 24568488, 21410066, 19901561, 21138267, 22044852
- TP53 (tumor protein p53): PMID 19863348, 23428654, 20626250, 24316714, 23843871, 21946130
- CYCS (cytochrome c, somatic): PMID 20371363, 19762431, 21658841, 21463623, 21805050, 20632439
- COX8C (cytochrome c oxidase subunit 8C): PMID 22876612, 23333619, 22017765, 21497192, 23528361
- PNPLA3 (patatin like domain 3, 1-acylglycerol-3-phosphate O-acyltransferase): PMID 22451385, 20309950, 22842959, 20623590, 23824959, 22905912
- CASP3 (caspase 3): PMID 21803307, 20559758, 24571130, 21462927, 19859844, 23790880
- LNPEP (leucyl and cystinyl aminopeptidase): PMID 22998665, 23520540, 24372466, 24372466, 24372466
- WDTC1 (WD and tetratricopeptide repeats 1): PMID 22371737, 20447827, 21253976, 20654598, 22130072, 22264757
- PON2 (paraoxonase 2): PMID 21922312, 19762215, 23141585, 21894327, 19783251
- ATP1B1 (ATPase Na+/K+ transporting subunit beta 1): PMID 22750725, 24566691, 24393670, 22285988, 21762681, 20877565
- DDR2 (discoidin domain receptor tyrosine kinase 2): PMID 19951737, 24384924, 22956110, 23353897, 24463105, 21206969
- CASP9 (caspase 9): PMID 24051122, 23790880, 22170094, 20406680, 21805050, 21161819
- TRAPPC9 (trafficking protein particle complex subunit 9): PMID 23732810, 20619542, 22652531, 23070092, 21530968
- EDN1 (endothelin 1): PMID 20730905, 23702253, 20093625, 23537438, 20203069
- PI3 (peptidase inhibitor 3): PMID 21188578, 24032351, 24604727, 21761876, 24189030
- IL6 (interleukin 6): PMID 19657970, 21659904, 24336779, 23218986, 20113347, 21799674
- CALCR (calcitonin receptor): PMID 20071373, 21267547, 20447827, 20188080, 22100620, 24103856
- IRF6 (interferon regulatory factor 6): PMID 22860586, 21094287, 20562902, 21480283, 21130860, 20597478
- RHO (rhodopsin): PMID 20709795, 24652235, 23988891, 23736827, 23430676, 23199061
